deoxynucleoside triphosphate hydrolase activity
Bos taurus, Gene Ontology annotations

Catalysis of the reaction: dNTP + H2O = 2'-deoxynucleoside + H+ + triphosphate.

Identifier: GO:0106375
Parent terms: is a triphosphoric monoester hydrolase activity
Aspect: molecular function
Evidence codes: IEA electronic annotation; ISS sequence or structural similarity

Genes annotated directly (1):
- SAMHD1 (SAM and HD domain containing deoxynucleoside triphosphate triphosphohydrolase 1): enables, ISS; IEA
